# structural constituent of presynaptic active zone

Organism: Danio rerio
Source: Gene Ontology annotations
Aspect: molecular function
Evidence codes: IBA biological aspect of ancestor

The action of a molecule that contributes to the structural integrity of a presynaptic active zone.

Genes annotated directly: enables, IBA (5):
bsnb, erc1a, erc1b, pclob, rims3

Identifier: GO:0098882
Synonyms: structural constituent of active zone
Parent terms: is a structural constituent of synapse
